G protein-coupled receptor binding
Arabidopsis thaliana, Gene Ontology annotations

Binding to a G protein-coupled receptor.

Identifier: GO:0001664
Synonyms: G protein coupled receptor binding; G-protein coupled receptor binding
Parent terms: is a signaling receptor binding
Aspect: molecular function
Evidence codes: IEA electronic annotation

Genes annotated directly (1):
- GP ALPHA 1 (G protein alpha subunit 1): enables, IEA
